GO term: heme A biosynthetic process
Species: Xenopus tropicalis
Database: Gene Ontology annotations
Description: The chemical reactions and pathways resulting in the formation of heme A, a derivative of heme found in cytochrome aa3.
Identifier: GO:0006784
Synonyms: haem A biosynthesis; haem A biosynthetic process; heme A anabolism; heme A biosynthesis; heme A formation; heme A synthesis
Parent terms: is a heme biosynthetic process
Aspect: biological process
Evidence codes: IBA biological aspect of ancestor; IEA electronic annotation

Genes annotated directly (2):
- cox10 (cytochrome c oxidase assembly factor heme A:farnesyltransferase COX10): acts upstream of or within, IEA | involved in, IBA
- cox15 (cytochrome c oxidase assembly homolog COX15): acts upstream of or within, IEA | involved in, IBA
